Organism: Mus musculus
Source: Gene Ontology annotations
Aspect: cellular component
Evidence codes: IEA electronic annotation; ISO sequence orthology; TAS traceable author statement

Genes annotated directly (4):
- Nfkb1 (nuclear factor of kappa light polypeptide gene enhancer in B cells 1, p105): part of, ISO
- Nfkb2 (nuclear factor of kappa light polypeptide gene enhancer in B cells 2, p49/p100): part of, ISO
- Rela (Rela proto-oncogene, NFKB subunit): part of, TAS PMID:22244329; IEA; ISO
- Rps3 (ribosomal protein S3): part of, IEA; ISO

GO term: NF-kappaB complex
A protein complex that consists of a homo- or heterodimer of members of a family of structurally related proteins that contain a conserved N-terminal region called the Rel homology domain (RHD). In the nucleus, NF-kappaB complexes act as transcription factors. In unstimulated cells, NF-kappaB dimers are sequestered in the cytoplasm by IkappaB monomers; signals that induce NF-kappaB activity cause degradation of IkappaB, allowing NF-kappaB dimers to translocate to the nucleus and induce gene expression.
Identifier: GO:0071159
Parent terms: is a nuclear protein-containing complex
Child terms with annotated genes: NF-kappaB p50/p65 complex (2)
